Organism: Homo sapiens
Source: TFLink, small-scale evidence

Targets (17):
- SPAST (spastin): chromatin immunoprecipitation assay, inferred by curator [GTRD, ReMap, TRRUST]; PMID 22574173, 29087512, 29126285, 27924024
- SDHB (succinate dehydrogenase complex iron sulfur subunit B): chromatin immunoprecipitation assay, inferred by curator [GTRD, ReMap, TRRUST]; PMID 9492280, 29087512, 29126285, 27924024
- GALNT3 (polypeptide N-acetylgalactosaminyltransferase 3): chromatin immunoprecipitation assay, inferred by curator [GTRD, TRRUST]; PMID 29087512, 27924024, 10626815
- PRDX3 (peroxiredoxin 3): chromatin immunoprecipitation assay, inferred by curator [GTRD, ReMap, TRRUST]; PMID 21051700, 29087512, 29126285, 27924024
- FMR1 (fragile X messenger ribonucleoprotein 1): chromatin immunoprecipitation assay, electrophoretic mobility shift assay, inferred by curator [FANTOM4_via_DoRothEA, GTRD, HTRI, ReMap, TRRUST]; PMID 16886907, 9328468, 29126285, 9302255, 15175277, 20211142 and 5 more
- TFAM (transcription factor A, mitochondrial): chromatin immunoprecipitation assay, inferred by curator [FANTOM4_via_DoRothEA, GTRD, ReMap]; PMID 8108407, 29126285, 27924024, 20211142
- COX6A1 (cytochrome c oxidase subunit 6A1): chromatin immunoprecipitation assay, inferred by curator [GTRD, ReMap, TRRUST]; PMID 10773445, 29087512, 29126285, 27924024
- FXR2 (FMR1 autosomal homolog 2): chromatin immunoprecipitation assay, inferred by curator [FANTOM4_via_DoRothEA, GTRD, ReMap, TRRUST]; PMID 16886907, 29126285, 20211142, 27924024, 29087512
- CAPNS1 (calpain small subunit 1): chromatin immunoprecipitation assay, inferred by curator [GTRD, ReMap, TRRUST]; PMID 29087512, 29126285, 27924024, 18234454
- PRDX5 (peroxiredoxin 5): chromatin immunoprecipitation assay, inferred by curator [GTRD, ReMap, TRRUST]; PMID 21051700, 29087512, 29126285, 27924024
- IDE (insulin degrading enzyme): chromatin immunoprecipitation assay, inferred by curator [GTRD, ReMap, TRRUST]; PMID 22870279, 29087512, 29126285, 27924024
- TOMM34 (translocase of outer mitochondrial membrane 34): chromatin immunoprecipitation assay, inferred by curator [GTRD, ReMap, TRRUST]; PMID 18364745, 29087512, 29126285, 27924024
- CXCR4 (C-X-C motif chemokine receptor 4): chromatin immunoprecipitation assay, inferred by curator [GTRD, ReMap, TRRUST]; PMID 10381170, 29126285, 20068066, 27924024, 29087512
- SMAD4 (SMAD family member 4): chromatin immunoprecipitation assay, inferred by curator [GTRD, ORegAnno]; PMID 21421563, 27924024, 26578589
- NQO1 (NAD(P)H quinone dehydrogenase 1): chromatin immunoprecipitation assay, inferred by curator [GTRD, ReMap, TRRUST]; PMID 11035254, 29087512, 29126285, 27924024
- SLC46A1 (solute carrier family 46 member 1): chromatin immunoprecipitation assay, inferred by curator [GTRD, TRRUST]; PMID 20724482, 29087512, 27924024
- SNRPN (small nuclear ribonucleoprotein polypeptide N): chromatin immunoprecipitation assay, inferred by curator [GTRD, ReMap, TRRUST]; PMID 27924024, 29087512, 29126285, 16116039

Transcription factor: NRF1 (nuclear respiratory factor 1)
